group II metabotropic glutamate receptor activity
Macaca mulatta, Gene Ontology annotations

A G protein-coupled receptor that is activated by trans-1-aminocyclopentane-1,3-dicarboxylic acid (t-ACPD) and inhibits adenylate cyclase activity.

Identifier: GO:0001641
Parent terms: is a adenylate cyclase inhibiting G protein-coupled glutamate receptor activity
Aspect: molecular function
Evidence codes: IBA biological aspect of ancestor; IEA electronic annotation

Genes annotated directly (2):
- GRM3 (glutamate metabotropic receptor 3): enables, IBA; IEA
- GRM2 (glutamate metabotropic receptor 2): enables, IBA; IEA
